PD181552
Homo sapiens, Probes & Drugs

Targets (6):
- ADRA1D (adrenoceptor alpha 1D): biochemical pActivity 7.24
- ADRA2A (adrenoceptor alpha 2A): biochemical pActivity 5.72
- ADRA2B (adrenoceptor alpha 2B): biochemical pActivity 5.72
- ADRA1A (adrenoceptor alpha 1A): biochemical pActivity 7.24
- ADRA2C (adrenoceptor alpha 2C): biochemical pActivity 5.72
- ADRA1B (adrenoceptor alpha 1B): biochemical pActivity 7.24
